GO term: vasoactive intestinal polypeptide receptor activity
Species: Gallus gallus
Database: Gene Ontology annotations
Description: Combining with vasoactive intestinal polypeptide to initiate a change in cell activity.
Identifier: GO:0004999
Parent terms: is a G protein-coupled receptor activity
Aspect: molecular function
Evidence codes: IBA biological aspect of ancestor; IEA electronic annotation

Genes annotated directly (5):
- VIPR2 (vasoactive intestinal peptide receptor 2): enables, IEA; IBA
- LOC771308 (growth hormone releasing hormone receptor): enables, IEA
- GHRHR-LR (growth hormone releasing hormone receptor): enables, IEA
- VIPR1 (vasoactive intestinal peptide receptor 1): enables, IEA; IBA
- ADCYAP1R1 (ADCYAP receptor type I): enables, IEA
